Organism: Homo sapiens
Source: Gene Ontology annotations
Aspect: biological process
Evidence codes: IBA biological aspect of ancestor; IDA direct assay; IEA electronic annotation; NAS non-traceable author statement

Genes annotated directly (4):
- CYP3A4 (cytochrome P450 family 3 subfamily A member 4): involved in, IDA PMID:29461981
- CYP27B1 (cytochrome P450 family 27 subfamily B member 1): involved in, IBA; IEA
- CYP24A1 (cytochrome P450 family 24 subfamily A member 1): involved in, IDA PMID:16617161; NAS PMID:16720713; IDA PMID:24893882; IDA PMID:29461981; 4 more
- FGF23 (fibroblast growth factor 23): involved in, IDA PMID:15040831

GO term: vitamin D catabolic process
The chemical reactions and pathways resulting in the breakdown of vitamin D, any of a group of related, fat-soluble compounds that are derived from delta-5,7 steroids and play a central role in calcium metabolism. Specific forms of vitamin D include calciferol (ergocalciferol; vitamin D2) and cholecalciferol (calciol; vitamin D3).
Identifier: GO:0042369
Synonyms: vitamin D breakdown; vitamin D catabolism; vitamin D degradation
Parent terms: is a steroid catabolic process; is a vitamin D metabolic process; is a fat-soluble vitamin catabolic process
